# messenger ribonucleoprotein complex (GO:1990124)

Organism: Caenorhabditis elegans
Source: WormEnrichr library GO Cellular Component 2018
Set type: genes annotated to a Gene Ontology cellular component

Genes (9):
cpb-2 cpb-1 cgh-1 car-1 fog-1 ifet-1 lin-41 cpb-3 oma-1
